# absent placenta hemotrichorial membrane

Organism: Mus musculus
Source: Mouse Genome Informatics, Mammalian Phenotype annotations of single-gene genotypes

absence of the three trophoblast cell layers found in rodent placentas between fetal blood vessels and maternal blood sinuses

Genes whose perturbation gives this phenotype (1):
- Slc8a1 (solute carrier family 8 (sodium/calcium exchanger), member 1): Slc8a1<m51207Hubr>/Slc8a1<m51207Hubr> PMID:21302256

Identifier: MP:0012127
Synonyms: absent placenta haemotrichorial barrier; absent placenta haemotrichorial layer; absent placenta haemotrichorial membrane; absent placenta hemotrichorial barrier; absent placenta hemotrichorial layer
Parent terms: is a abnormal placenta hemotrichorial membrane morphology
